microRNA set: Lpar4
Species: Mus musculus
Database: miEAA, miRTarBase mature

microRNAs (1):
- mmu-miR-340-5p
